ARHGAP32 (Homo sapiens): relations recorded in curated interaction databases

ARHGAP32 interacts with ABI2 (IntAct/BioGRID) [PMID 25416956, 29892012]; ACTB (BioGRID) [PMID 35271311]; ACTG1 (BioGRID) [PMID 35271311]; ADAM10 (IntAct) [PMID 25036101]; AFDN (BioGRID) [PMID 34079125]; ARF6 (BioGRID) [PMID 34079125]; ARHGAP24 (IntAct/BioGRID) [PMID 32203420]; ARRB1 (IntAct/BioGRID) [PMID 17620599]; ASB3 (IntAct/BioGRID) [PMID 28514442, 33961781]; ATG16L1 (BioGRID) [PMID 37689310]; ATXN1 (BioGRID/HPRD) [PMID 16713569]; B4GALT2 (BioGRID) [PMID 33961781]; BCAR1 (BioGRID/HPRD) [PMID 12446789, 12819203]; BICD1 (BioGRID) [PMID 28718761]; C11orf52 (BioGRID) [PMID 34079125]; CAMK2A (BioGRID) [PMID 33961781]; CAMK2N2 (HPRD) [PMID 12531901]; CAV1 (BioGRID) [PMID 34079125]; CBS (BioGRID) [PMID 32203420]; CCL3 (BioGRID) [PMID 33961781]; CDC42 (IntAct/BioGRID) [PMID 12446789, 12819203, 12857875, 20936779, 31871319]; CDH1 (BioGRID/HPRD) [PMID 12531901, 25468996]; CDH2 (HPRD) [PMID 12531901]; CEP135 (BioGRID) [PMID 34079125]; CEP85 (BioGRID) [PMID 29395067].
ARHGAP32 interacts with CHN1 (BioGRID) [PMID 32203420]; CIT (BioGRID) [PMID 31586073]; CLEC11A (BioGRID) [PMID 33961781]; CPEB4 (BioGRID) [PMID 29395067]; CRK (BIND/IntAct/BioGRID/HPRD) [PMID 12454018, 12819203, 31980649, 35044719]; CRKL (BioGRID/HPRD) [PMID 12446789]; CRYBB3 (BioGRID) [PMID 33961781]; CTNNA1 (BioGRID) [PMID 34079125]; CTNNB1 (BioGRID/HPRD) [PMID 12531901, 34079125]; CUL7 (BioGRID) [PMID 31343991]; CXADR (BioGRID) [PMID 34079125]; DCAF4 (BioGRID) [PMID 37689310]; DLG4 (HPRD) [PMID 12531901]; DTX2 (BioGRID) [PMID 35198878]; DZIP3 (IntAct/BioGRID) [PMID 25416956]; EGFR (BioGRID) [PMID 12446789]; EGLN3 (IntAct/BioGRID) [PMID 26972000]; EPHA2 (IntAct/BioGRID) [PMID 35384245]; EPHA6 (IntAct/BioGRID) [PMID 35384245]; EPHB2 (IntAct/BioGRID) [PMID 35384245]; ESR2 (BioGRID) [PMID 29509190]; ETV6 (IntAct/BioGRID) [PMID 35140242]; FLOT1 (BioGRID) [PMID 34079125]; FYN (IntAct/BioGRID/HPRD) [PMID 12788081]; FZR1 (BioGRID) [PMID 23226367].
ARHGAP32 interacts with GAB1 (BIND/IntAct/BioGRID/HPRD) [PMID 12819203]; GAB2 (BIND/BioGRID/HPRD) [PMID 12819203]; GARRE1 (BioGRID) [PMID 29395067]; GJA1 (BioGRID) [PMID 34079125]; GOLGA2 (IntAct/BioGRID) [PMID 30021884]; GPHN (IntAct/BioGRID) [PMID 32203420]; GRAP (BIND/HPRD) [PMID 12819203]; GRB2 (IntAct/BioGRID) [PMID 20936779]; GRIN2A (HPRD) [PMID 12531901]; GRIN2B (BioGRID/HPRD) [PMID 12857875]; HNRNPD (IntAct/BioGRID) [PMID 26496610]; KLHL14 (BioGRID) [PMID 33961781]; KRAS (BioGRID) [PMID 30639242, 34079125]; KRT19 (BioGRID) [PMID 34079125]; LCK (BioGRID) [PMID 34079125]; LHX2 (IntAct/BioGRID) [PMID 32296183]; LOXL4 (BioGRID) [PMID 33961781]; LYN (BioGRID) [PMID 34079125]; LZTS2 (IntAct/BioGRID) [PMID 25416956, 29395067]; MDFI (IntAct/BioGRID) [PMID 25416956]; MEGF10 (IntAct/HPRD) [PMID 12421765, 14681467]; MUSK (IntAct/BioGRID) [PMID 35384245]; NCK1 (BIND/BioGRID/HPRD) [PMID 12819203]; NCK2 (IntAct/BioGRID) [PMID 25416956]; NPHP1 (BioGRID) [PMID 18477472].
ARHGAP32 interacts with NR3C1 (BioGRID) [PMID 31182584]; NTRK1 (IntAct/BioGRID/HPRD) [PMID 12446789, 25921289, 35384245]; NTRK2 (IntAct/BioGRID) [PMID 35384245]; NTRK3 (IntAct/BioGRID) [PMID 35384245]; NXF1 (BioGRID) [PMID 22658674]; OBSL1 (BioGRID) [PMID 31343991]; OCLN (BioGRID) [PMID 34079125]; ONECUT1 (BIND) [PMID 14988562]; PARD3 (BioGRID) [PMID 34079125]; PFDN1 (BioGRID) [PMID 33961781]; PFDN2 (BioGRID) [PMID 33961781]; PFDN4 (BioGRID) [PMID 33961781]; PIK3R1 (BioGRID/HPRD) [PMID 12454018]; PKHD1 (BioGRID) [PMID 34079125]; PLCG1 (BioGRID/HPRD) [PMID 12454018]; PRDX4 (BioGRID) [PMID 32203420]; PRMT1 (BioGRID) [PMID 34728620]; PRPH (BioGRID) [PMID 34079125]; PTPN23 (BioGRID) [PMID 34761192]; PTPRK (IntAct/BioGRID) [PMID 27880917]; PUDP (BioGRID) [PMID 33961781]; RAB35 (BioGRID) [PMID 34079125]; RAC1 (BioGRID) [PMID 12446789, 12454018, 12819203, 31871319]; RAC2 (BioGRID) [PMID 31871319]; RAC3 (BioGRID) [PMID 31871319].
ARHGAP32 interacts with RC3H1 (BioGRID) [PMID 29395067]; RHOA (BioGRID) [PMID 12446789, 12454018, 12857875, 31871319]; RHOB (BioGRID) [PMID 31871319, 34079125]; RHOC (BioGRID) [PMID 31871319]; RHOD (BioGRID) [PMID 31871319]; RHOF (BioGRID) [PMID 31871319]; RHOG (BioGRID) [PMID 31871319]; RHOJ (BioGRID) [PMID 31871319]; RHOQ (BioGRID) [PMID 31871319]; RNF43 (BioGRID) [PMID 34702444]; ROR1 (IntAct/BioGRID) [PMID 35384245]; ROR2 (IntAct/BioGRID) [PMID 35384245]; SEC16A (BioGRID) [PMID 32203420]; SEC61B (IntAct/BioGRID) [PMID 32203420]; SFN (IntAct/BioGRID) [PMID 15778465, 36931259]; SGTB (IntAct/BioGRID) [PMID 26496610]; SHC1 (BioGRID) [PMID 12446789]; SHC2 (BioGRID) [PMID 12446789]; SHC3 (BioGRID/HPRD) [PMID 12446789]; SMURF1 (BioGRID) [PMID 23226367]; SORT1 (IntAct/BioGRID) [PMID 26496610]; SQSTM1 (BioGRID) [PMID 34079125]; SRC (BIND/BioGRID/HPRD) [PMID 12454018, 12819203]; STIL (BioGRID) [PMID 34079125]; SULT1C4 (BioGRID) [PMID 33961781].
ARHGAP32 interacts with SYNCRIP (IntAct/BioGRID) [PMID 26496610]; SYNE3 (BioGRID) [PMID 34079125]; TLE5 (IntAct/BioGRID) [PMID 25416956]; TRIM25 (BioGRID) [PMID 29117863]; TRIM52 (BioGRID) [PMID 33961781]; VBP1 (BioGRID) [PMID 33961781]; VIRMA (BioGRID) [PMID 29507755]; VPS33A (BioGRID) [PMID 29778605]; YWHAB (IntAct/BioGRID) [PMID 28514442, 33961781, 35271311, 36931259]; YWHAE (IntAct/BioGRID) [PMID 35271311, 36931259]; YWHAG (IntAct/BioGRID) [PMID 28514442, 33961781, 35271311, 36931259]; YWHAH (IntAct/BioGRID) [PMID 28514442, 33961781, 36931259]; YWHAQ (IntAct/BioGRID) [PMID 28514442, 33961781, 36931259]; YWHAZ (IntAct/BioGRID) [PMID 35271311, 36931259]; ZFP36 (BioGRID) [PMID 29395067]; ZWINT (IntAct/BioGRID) [PMID 26496610]; ZYX (BioGRID) [PMID 34079125].